familial hyperaldosteronism IV
Homo sapiens, Alliance of Genome Resources disease annotations

A familial hyperaldosteronism that has material basis in heterozygous mutation in the CACNA1H gene on chromosome 16p13.

Identifier: DOID:0061250
Synonyms: ALDOSTERONISM, PRIMARY, AND HYPERTENSION; Familial Hyperaldosteronism, Type IV; FH IV; HALD4
Parent terms: is a autosomal dominant disease; is a familial hyperaldosteronism
Evidence codes: IAGP association of genotype and phenotype

Associated genes (1):
- CACNA1H (calcium voltage-gated channel subunit alpha1 H): implicated, IAGP
